# histone H3T6 kinase activity

Organism: Mus musculus
Source: Gene Ontology annotations
Aspect: molecular function
Evidence codes: IEA electronic annotation; ISO sequence orthology; ISS sequence or structural similarity

Catalysis of the reaction: histone H3-threonine (position 6) + ATP = histone H3-phosphothreonine (position 6) + ADP. This reaction is the addition of a phosphate group to the threonine residue at position 6 of histone H3.

Genes annotated directly (2):
- Prkca (protein kinase C, alpha): enables, ISO
- Prkcb (protein kinase C, beta): enables, ISS; IEA; ISO

Identifier: GO:0035403
Synonyms: histone H3-T6 kinase activity; histone kinase activity (H3-T6 specific); histone threonine kinase activity (H3-T6 specific); histone-threonine kinase activity (H3-T6 specific)
Parent terms: is a protein serine/threonine kinase activity; is a histone H3 kinase activity
